# nej (nejire) (part 2 of 2)

Organism: Drosophila melanogaster
Source: GTRD 18.06
Method: at least one ChIP-seq meta-cluster of the factor in the promoter, -1000 to +100 bp from the transcription start site

Bound genes, continued:
Gcn5 GCS1 GCS2alpha GCS2beta Gdap1 Gdap2 Gdh Gdi gdl Ge-1 GEFmeso geko Gem2 geminin Gen Gfat2 gfzf Gga Ggamma1 ghi gig GILT3 Gint3 Gip Girdin
gish Git Gk1 Gk2 gkt GLaz GlcAT-S GlcT Gle1 glec Glg1 GlnRS glo Glos GLS glu GluProRS Glut1 Glut4EF Glyat Glyp GlyRS Glys GM130 Gmap
Gmer GMF GNBP3 Gnf1 Gnmt Gnpnat Gnptab gny goe gol Golgin104 Golgin245 Golgin97 Gorab Gos28 Gp150 Gp210 Gp93 Gpat4 Gpdh1 Gpdh3 Gpo1 gpp Gprk1 Gr61a
Gr63a Gr94a Gr97a Gr9a GramD1B Grasp65 grau grh Grip Grip128 Grip163 Grip75 Grip84 Grip91 grk GrlHz grn grnd gro grp Grp170 grsm Grx1 Gs1 Gs1l
Gs2 gsb-n Gsc GstD1 GstD11 GstD2 GstD3 GstD5 GstD7 GstD9 GstE12 GstE13 GstE14 GstE3 GstE5 GstE6 GstO1 GstO2 GstO3 GstS1 GstT1 GstT2 GstT3 GstT4 gt
gudu Gug gukh gus gw gwl GXIVsPLA2 Gyc76C Gycbeta100B Gyf gzl H H15 Hacd2 Hacl Hakai halo hang Hasp Haspin Hat1 HBS1 Hcf Hcs hd
HDAC1 HDAC3 HDAC6 hdm HEATR2 hebe heca Hecw heix Hel25E Helz Hem HemK1 HemK2 hemo Hen1 heph her HERC2 Herc4 Herp Hers Hexo2 hfp Hgsnat
HGTX hh Hibch Hil Hinfp HINT1 HIP HIP-R Hip1 HipHop Hipk HIPP1 Hira His2Av His3.3A His3.3B His3:CG31613 His3:CG33866 His4:CG31611 His4r HisCl1 HisRS hiw Hk HLH4C
Hmbs Hmg-2 Hmgcl Hmgcr HmgD Hmgs HmgZ Hml Hmt-1 Hnf4 hng1 hng2 Ho hob holn1 homer hook hop Hou how HP1b HP1c HP1D3csd HP5 Hpf1
Hph hpo hppy Hpr1 hpRNA:CR18854 hpRNA:CR33940 HPS1 Hr3 Hr38 Hr39 Hr4 Hr51 Hrb87F Hrb98DE Hrd3 hrg hrm Hrs hry Hs2st Hs6st Hsc70-3 Hsc70-4 Hsepi Hsl
Hsp110 Hsp22 Hsp23 Hsp26 Hsp60A Hsp60C Hsp68 Hsp70Ab Hsp70Ba Hsp70Bb Hsp83 HSPC300 hth htk htl HtrA2 hts htt Hus1-like HUWE1 hwt Hyccin hyd Hydr1 Hydr2
hyx I-2 Ice1 Ice2 icln ida idc Idgf2 Idgf3 Idgf6 Idh Idh3a Idh3b Idh3g Idi Ids if ifc Ifrd1 IFT43 IFT52 IFT57 ihog IKKepsilon IleRS
Ilk IM18 imd Iml1 Imp ImpL2 inc Incenp indra Indy Ing3 Ing5 Ino80 INPP5E InR insb insc insv IntS1 IntS10 IntS11 IntS12 IntS14 IntS4 IntS6
IntS8 inv Invadolysin Inx2 Inx3 Inx5 Ip259 IP3K1 IP3K2 Ip6k IPIP Ipk1 Ipk2 iPLA2-VIA Ipo9 Ipp Ir31a Ir60b Ir60e Ir76a Ir7b Irbp Irbp18 Irc Ire1
Irk1 Irk3 Irp-1A Iru IscU Isha Ist1 Iswi ItgaPS5 Itgbn ITP Itpr jagn janA janB jar Jarid2 Jasper jet Jheh1 Jheh2 JhI-21 JhI-26 jigr1 JIL-1
jim jing JMJD4 JMJD5 JMJD6 JMJD7 Jon65Ai Josd jp jtb JTBR jub jumu Jupiter jvl Jwa Kank Kap-alpha1 Kap-alpha3 Kap3 Karybeta3 Kat60 kat80 kay Kaz-m1
kcc Kcmf1 KdelR Kdm3 Kdm4B Kdm5 kdn Kdsr Keap1 Kebab kek1 kek4 kel ken kermit key Khc Khc-73 Kif3C kin17 kipf kirre kis kkv klar
Klc klg KLHL18 Klp10A Klp31E Klp3A Klp64D Klp67A Klp68D Klp98A klu Kmn1 kn kni Kots KP78a KP78b Kpc1 Kpc2 Kr Kr-h1 Kr-h2 kra kraken krimp
Krn krz ksr kst kto Ku80 Kua kud kug kuk Kul kune kuz Kyat kz l(1)10Bb l(1)G0289 l(1)G0320 l(2)03659 l(2)05714 l(2)34Fd l(2)37Bb l(2)37Cb l(2)37Cd l(2)dtl
l(2)gd1 l(2)k01209 l(2)k05819 l(2)k09022 l(2)k09848 l(2)k09913 l(2)k10201 l(2)SH0834 l(3)04053 l(3)05822 l(3)72Dn l(3)76BDm l(3)87Df l(3)mbt l(3)neo38 l(3)psg2 L2HGDH La lab Lac lace Lam LamC Lamp1 Lamtor1
Lamtor2 Lamtor4 Lamtor5 LanA LanB1 LanB2 Lap1 Lar lark larp Larp7 lbe lbl LBR Lcp9 Ldaf1 ldbr Ldh lds Leash lectin-22C lectin-24Db lectin-28C lectin-33A Lerp
Letm1 LeuRS-m levy lgs Lhr lig lilli Lim1 LIMK1 lin lin-28 lin-52 Lint-1 Lint-O Lip4 Liprin-alpha Liprin-beta Lipt1 Lipt2 Lis-1 Lk6 Lkb1 lmgA lmgB Lmpt
lncRNA:bxd lncRNA:CR15061 lncRNA:CR30055 lncRNA:CR31044 lncRNA:CR31840 lncRNA:CR32027 lncRNA:CR32218 lncRNA:CR32582 lncRNA:CR32773 lncRNA:CR33987 lncRNA:CR41257 lncRNA:CR42549 lncRNA:CR42646 lncRNA:CR42719 lncRNA:CR42794 lncRNA:CR42861 lncRNA:CR43130 lncRNA:CR43144 lncRNA:CR43148 lncRNA:CR43256 lncRNA:CR43421 lncRNA:CR43423 lncRNA:CR43431 lncRNA:CR43459 lncRNA:CR43496
lncRNA:CR43498 lncRNA:CR43611 lncRNA:CR43617 lncRNA:CR43650 lncRNA:CR43651 lncRNA:CR43654 lncRNA:CR43685 lncRNA:CR43686 lncRNA:CR43724 lncRNA:CR43765 lncRNA:CR43808 lncRNA:CR43828 lncRNA:CR43830 lncRNA:CR43837 lncRNA:CR43855 lncRNA:CR43857 lncRNA:CR43878 lncRNA:CR43887 lncRNA:CR43907 lncRNA:CR43911 lncRNA:CR43929 lncRNA:CR43945 lncRNA:CR43951 lncRNA:CR43958 lncRNA:CR43967
lncRNA:CR43995 lncRNA:CR44016 lncRNA:CR44032 lncRNA:CR44034 lncRNA:CR44068 lncRNA:CR44103 lncRNA:CR44127 lncRNA:CR44161 lncRNA:CR44172 lncRNA:CR44178 lncRNA:CR44206 lncRNA:CR44209 lncRNA:CR44274 lncRNA:CR44285 lncRNA:CR44299 lncRNA:CR44316 lncRNA:CR44331 lncRNA:CR44339 lncRNA:CR44380 lncRNA:CR44392 lncRNA:CR44410 lncRNA:CR44415 lncRNA:CR44417 lncRNA:CR44440 lncRNA:CR44441
lncRNA:CR44458 lncRNA:CR44498 lncRNA:CR44499 lncRNA:CR44504 lncRNA:CR44507 lncRNA:CR44517 lncRNA:CR44518 lncRNA:CR44522 lncRNA:CR44526 lncRNA:CR44536 lncRNA:CR44539 lncRNA:CR44545 lncRNA:CR44556 lncRNA:CR44575 lncRNA:CR44576 lncRNA:CR44589 lncRNA:CR44594 lncRNA:CR44619 lncRNA:CR44655 lncRNA:CR44667 lncRNA:CR44679 lncRNA:CR44697 lncRNA:CR44698 lncRNA:CR44712 lncRNA:CR44713
lncRNA:CR44715 lncRNA:CR44727 lncRNA:CR44728 lncRNA:CR44731 lncRNA:CR44733 lncRNA:CR44748 lncRNA:CR44754 lncRNA:CR44759 lncRNA:CR44762 lncRNA:CR44763 lncRNA:CR44764 lncRNA:CR44784 lncRNA:CR44805 lncRNA:CR44809 lncRNA:CR44814 lncRNA:CR44831 lncRNA:CR44842 lncRNA:CR44868 lncRNA:CR44885 lncRNA:CR44888 lncRNA:CR44895 lncRNA:CR44904 lncRNA:CR44920 lncRNA:CR44933 lncRNA:CR44966
lncRNA:CR44974 lncRNA:CR44980 lncRNA:CR44986 lncRNA:CR44994 lncRNA:CR45117 lncRNA:CR45118 lncRNA:CR45153 lncRNA:CR45165 lncRNA:CR45168 lncRNA:CR45181 lncRNA:CR45183 lncRNA:CR45187 lncRNA:CR45201 lncRNA:CR45215 lncRNA:CR45217 lncRNA:CR45221 lncRNA:CR45228 lncRNA:CR45245 lncRNA:CR45251 lncRNA:CR45265 lncRNA:CR45267 lncRNA:CR45276 lncRNA:CR45277 lncRNA:CR45298 lncRNA:CR45352
lncRNA:CR45355 lncRNA:CR45361 lncRNA:CR45363 lncRNA:CR45433 lncRNA:CR45444 lncRNA:CR45463 lncRNA:CR45471 lncRNA:CR45472 lncRNA:CR45473 lncRNA:CR45474 lncRNA:CR45475 lncRNA:CR45517 lncRNA:CR45530 lncRNA:CR45540 lncRNA:CR45552 lncRNA:CR45582 lncRNA:CR45593 lncRNA:CR45609 lncRNA:CR45610 lncRNA:CR45618 lncRNA:CR45641 lncRNA:CR45644 lncRNA:CR45650 lncRNA:CR45660 lncRNA:CR45668
lncRNA:CR45677 lncRNA:CR45805 lncRNA:CR45820 lncRNA:CR45823 lncRNA:CR45900 lncRNA:CR45916 lncRNA:CR45939 lncRNA:CR45962 lncRNA:CR45971 lncRNA:CR45973 lncRNA:CR45997 lncRNA:CR46003 lncRNA:CR46006 lncRNA:CR46009 lncRNA:CR46015 lncRNA:CR46056 lncRNA:CR46064 lncRNA:CR46075 lncRNA:CR46085 lncRNA:CR46094 lncRNA:CR46119 lncRNA:CR46204 lncRNA:CR46240 lncRNA:CR46243 lncRNA:CR46257
lncRNA:CR46258 lncRNA:CR46267 lncRNA:CR46271 lncRNA:CR46322 lncRNA:CR46336 lncRNA:Hsromega lncRNA:iab4 lncRNA:iab8 lncRNA:marge lncRNA:roX1 lncRNA:roX2 lncRNA:TS27 Lnk lobo loco loj lok lola lolal Lon lost LPCAT Lpin LpR2 Lpt
lqf lqfR Lrch Lrp4 LRR Lrrk Lrt Lsd-1 LSm-4 LSm1 Lsm10 Lsm11 Lsm12a LSm3 LSm7 lsn Lst8 Ltn1 LTV1 lute lva LysB LysRS LysX Lztr1
m-cup M1BP M6 M7BP mab-21 Mabi mAcon1 Mad1 mad2 Madm mael maf-S MAGE mago MagR magu mahe mahj mam mamo Manf Map205 Map60 MAPk-Ak2 Mapmodulin
Marc Marf Marf1 mars Mat1 mats Mau2 Max mbc MBD-like MBD-R2 mbf1 mbl mbm Mbs mbt Mccc1 Mccc2 Mcm10 Mcm2 Mcm3 Mcm5 Mcm6 Mcm7 Mco4
MCPH1 Mct1 MCTS1 Mdh1 Mdh2 mdlc mdu me31B Mec2 MED1 MED10 MED11 MED14 MED15 MED16 MED17 MED19 MED20 MED21 MED22 MED23 MED24 MED25 MED26 MED27
MED4 MED6 MED9 Mef2 mEFG1 mEFTs mEFTu2 Megf8 mei-217 mei-218 mei-38 mei-41 mei-9 mei-P22 mei-P26 mei-S332 Meics meigo Meltrin Membrin Men Men-b MEP-1 Mer Mes2
Mesh1 MESK2 meso18E MESR3 MESR4 MESR6 MetRS MetRS-m Mettl14 Mettl2 Mettl3 Mettl5 mew Mfap1 mfas Mfe2 mfrn MFS10 MFS16 MFS17 MFS3 Mgat1 Mgat2 Mgat3 Mgat4a
mge mgl mgr Mgstl Mgtor mh mi Mi-2 mia mib1 mib2 Mic26-27 Mical MICAL-like MICU1 mid mIF2 mIF3 Miga milt mim Mink mino mio mip120
mip40 miple2 mir-1008 mir-11182 mir-14 mir-2501 mir-275 mir-276a mir-279 mir-286 mir-3 mir-303 mir-305 mir-308 mir-309 mir-318 mir-34 mir-3641 mir-3643 mir-3645 mir-4 mir-4910 mir-4911 mir-4918 mir-4942
mir-4949 mir-4955 mir-4962 mir-4974 mir-4975 mir-4978 mir-4980 mir-4981 mir-5 mir-6-1 mir-9374 mir-9380 mir-9384 mir-966 mir-982 mir-986 mir-994 mir-995 Miro mirr Mis12 Mitofilin mkg-p Mkk4 MKP-4
Mkp3 Mkrn1 Mks1 Mlc-c mld mldr Mlf Mlh1 mlt MME1 Mmp1 Mms19 mms4 Mnat9 mnb MnM Mnn1 Mnr Mnt Mo25 Mob2 Mob4 Moca-cyp Mocs1 Mocs2A
Mocs2B mod mod(mdg4) modSP Moe mof moi mol Mon1 Mondo mop mor mora morgue Mov10 Mpc1 Mpcp2 Mpp6 Mppe Mps1 Mpv17 mr mre11 mRF1 MRG15
MrgBP Mrgn1 mri mrj Mrm2 mrn mRNA-cap MRP mRpL1 mRpL10 mRpL11 mRpL12 mRpL13 mRpL14 mRpL15 mRpL17 mRpL19 mRpL2 mRpL22 mRpL24 mRpL28 mRpL30 mRpL32 mRpL33 mRpL34
mRpL35 mRpL36 mRpL37 mRpL38 mRpL39 mRpL4 mRpL40 mRpL42 mRpL43 mRpL45 mRpL47 mRpL48 mRpL50 mRpL51 mRpL52 mRpL53 mRpL55 mRpL9 mRpS11 mRpS14 mRpS17 mRpS18A mRpS18B mRpS18C mRpS2
mRpS21 mRpS22 mRpS23 mRpS24 mRpS25 mRpS28 mRpS29 mRpS30 mRpS31 mRpS33 mRpS34 mRpS35 mRpS6 mRpS9 mrt Mrtf mrva MSBP msi msl-1 msl-2 msl-3 msn Msp300 msps
MsrA mst Mst36Fa Mst85C Mt2 mt:tRNA:Cys-GCA mt:tRNA:Tyr-GTA Mtap mtd mTerf3 MTF-1 mtgo mth Mthfs mthl1 mthl14 mthl15 mthl2 mthl3 mthl7 Mtl mtm Mtmr6 MtnD MtnE
mTor Mtpalpha MTPAP Mtpbeta Mtr3 Mtr4 mts mtsh mTTF mtTFB2 mu2 mub mud Mul1 Mulk Mur11Da mura mus101 mus201 mus301 mus304 mus312 mus81 muskelin Muted
Mvb12 Mvd Mvk Mvl mxc Mybbp1A myd Myd88 myo Myo28B1 Myo31DF Myo61F Myo81F Myo95E MYPT-75D mys Myt1 N Naa15-16 Naa20A Naa30A Naa40 Naa60 Naa80 Nab2
nac Nacalpha nAChRalpha7 nAChRbeta3 NaCP60E Nadk1a Nadk1b Nadk2 Nadsyn Nagk Naglu Nak nan nanos Nap1 NaPi-III Nasp NAT1 Naus Naxe Nbr nbs NC2alpha NC2beta Nca
ncd nclb ncm Ncoa6 Nct ND-13A ND-13B ND-15 ND-18 ND-19 ND-20 ND-23 ND-24 ND-39 ND-42 ND-49 ND-51 ND-75 ND-ACP ND-B12 ND-B14 ND-B14.5A ND-B14.7 ND-B15 ND-B16.6
ND-B17 ND-B17.2 ND-B18 ND-B22 ND-B8 ND-MLRQ ND-MWFE ND-PDSW ND-SGDH Ndae1 Ndc80 Ndf Ndfip NdufA3 neb Neb-cGP nebu Nedd4 Nedd8 nej Nelf-A NELF-B Nelf-E Nemp nemy
Neos Nep1 Nep7 Nepl12 Nepl4 Nepl8 nero nesd NetA neur Nf-YA Nf-YB Nf-YC Nf1 NFAT Nha2 Nhe2 Nhe3 NHP2 NijA NijB Nin ninaB ninaG Nipsnap
NitFhit nito NK7.1 NKAIN nkd Nle Nlp nmd Nmda1 Nmdmc nmdyn-D6 nmdyn-D7 Nmnat nmo Nmt Nnf1a Nnk noc Noc1 Noc2 Noc3 nod noi nolo nom
Non1 Non2 nonA nonA-l Nop10 Nop17l nop5 Nop56 Nop60B nopo Nopp140 norpA Nost Not1 Not11 Not3 NP15.6 Npc1a Npc2e Nph Npl4 Nprl2 Nrd1 Nrg Nrt
nrv1 nrv2 Nrx-1 Nrx-IV Ns1 Ns2 Ns3 NSD Nse1 Nse4 Nsf2 nsl1 nSMase nst Nsun2 Nt5b NT5E-2 ntc Ntf-2 Ntf-2r Nthl1 Ntmt NTPase NtR Nuak
nub Nubp1 Nubp2 Nubpl NUCB1 nudC nudE nuf Nuf2 Nufip Nulp1 numb Nup133 Nup153 Nup154 Nup160 Nup188 Nup205 Nup214 Nup35 Nup358 Nup37 Nup43 Nup44A Nup50
Nup54 Nup58 Nup62 Nup75 Nup93-1 Nup93-2 Nup98-96 Nurf-38 nwk Nxf3 nxf4 Nxt1 O-fut1 oaf Oat Oatp30B Oatp74D obe Obp47b Obp51a Obp93a oc ocm Ocrl Oda
Odj Oga Ogdh Ogg1 ogre okr olf413 Oli ome opa Opa1 Opbp Optix or Or67b Or88a Or9a orb orb2 Orc2 Orc3 Orc4 Orc5 Orc6 Orcokinin
Orct orion ORMDL Os-C Osbp Oscillin Oseg1 Oseg6 osi Ost48 OstDelta Ostgamma OtopLa otp otu out ox OXA1L oxt oys p p120ctn p23 p24-1 P32
p38a p38b p47 p53 P58IPK P5CDh1 P5cr P5cr-2 pAbp Pabp2 pad Paf-AHalpha Paics pain Paip1 Pak Pal1 pall pan PAN2 PAN3 Panx papi PAPLA1 Papss
Papst2 par-1 para Paris park parvin pasha pasi1 pasi2 Pask Past1 Pat1 Patj Patr-1 Patronin pav Pax pb Pbgs pbl Pbp49 Pbp95 Pc Pcd Pcf11
pch2 PCID2 Pcif1 pck pcm Pcmt PCNA PCNA2 pcs pcx Pcyt1 PDCD-5 Pde11 Pde8 pdgy Pdhb Pdk Pdk1 pdm2 pdm3 Pdp Pdp1 pds5 PDZ-GEF pea
peb Pef peng Pep Pepck2 Pex1 Pex12 Pex13 Pex14 Pex16 Pex19 Pex2 Pex3 Pex5 Pex6 Pez Pfas Pfdn1 Pfdn2 Pfdn4 Pfdn5 Pfdn6 Pfk Pfrx Pgam5
Pgant1 Pgant35A Pgant4 Pgant6 Pgant7 Pgant9 PGAP2 PGAP3 PGAP5 Pgd Pgi Pgk Pglym78 Pgm2a PGRP-LA PGRP-LB PGRP-LD PGRP-LE PGRP-SA PGRP-SB1 PGS1 ph-d ph-p Phae1 Phb1
Phb2 PheRS-m Phf5a Phf7 PhKgamma Phm phr phr6-4 Phs phtf phtm phu Phyhd1 PI31 Pi3K21B Pi3K68D Pi3K92E Pi4KIIalpha Pi4KIIIalpha pic PICK1 pico Picot Piezo Pif1
Pif1A Pif1B PIG-B PIG-C PIG-F PIG-H PIG-L PIG-M PIG-N PIG-O PIG-P PIG-Q PIG-U PIG-Wa PIG-Wb PIG-X PIG-Z pigeon Pih1D1 Pink1 Pino pinta PIP4K pippin pira
pirk Pisd pit Pits Pitslre pix pk Pka-C3 Pka-R1 pkaap Pkc98E Pkn Plap Plc21C PLCXD Pldn Plekhm1 PlexA PlexB Pli pll Plp plu plx Plzf
PMCA Pmi Pms2 Pmvk pn Pngl PNKP Pnn pnr pns pnt pnut Poc1 pod1 poe Pof PolA1 PolA2 PolD3 POLDIP2 PolE1 PolE2 PolE4 PolH PolI
polo PolQ Polr1A Polr1B Polr1C Polr1D Polr1E Polr1H Polr2A Polr2D Polr2F Polr2G Polr2H Polr2I Polr2J Polr2K Polr2L Polr2M Polr3A Polr3D Polr3E Polr3G Polr3H Polr3I Polr3K
PolrMT polybromo PolZ2 Pomp pon pont Pop1 Pop2 Pop4 Pop5 porin POSH Poxm Pp1alpha-96A Pp4-19C Ppa ppan Ppcdc Ppcs ppk29 ppk3 ppk5 ppl PPO3 Ppox
PPP1R15 PPP4R2r pps Ppt1 Ppt2 PpV pr prage Prat PrBP prd prd1 pre-mod(mdg4)-AA pre-mod(mdg4)-AB pre-mod(mdg4)-AD pre-mod(mdg4)-AE pre-mod(mdg4)-B pre-mod(mdg4)-C pre-mod(mdg4)-E pre-mod(mdg4)-G pre-mod(mdg4)-H pre-mod(mdg4)-I pre-mod(mdg4)-J pre-mod(mdg4)-K pre-mod(mdg4)-L
pre-mod(mdg4)-N pre-mod(mdg4)-O pre-mod(mdg4)-P pre-mod(mdg4)-T pre-mod(mdg4)-U pre-mod(mdg4)-V pre-mod(mdg4)-W pre-mod(mdg4)-X pre-mod(mdg4)-Y pre-mod(mdg4)-Z prel Prestin prg Prim2 primo-1 PRL-1 prod promL ProRS-m Prosalpha2 Prosalpha3 Prosalpha4 Prosalpha5 Prosalpha6 Prosalpha7
Prosap Prosbeta1 Prosbeta2 Prosbeta2R2 Prosbeta3 Prosbeta4 Prosbeta5 Prosbeta6 Prosbeta7 Prp3 Prp38 Prp39 Prp40 Prp5 Prp6 Prp8 prtp Prx2 Prx3 Prx4 Prx5 Prx6a Prx6c ps Psa
Psc Psf2 Psf3 PsGEF Psi psidin PSMG1 psq pst Pstk ptc Pten pths Ptip PTP-ER Ptp10D Ptp4E Ptp52F Ptp61F Ptp69D Ptp99A Ptpa Ptpmeg Ptpmeg2 PTPMT1
Ptr Ptx1 puc pug pum Pur-alpha Pus1 Pus10 put Pvf1 Pvf2 Pvr px pxb Pxn PXo pyd pygo PyK Pym pyr Pyroxd1 pzg QIL1 qkr58E-3
qless qm qsm qtc r r-l r2d2 Rab1 Rab14 Rab18 Rab2 Rab21 Rab23 Rab26 Rab27 Rab3-GAP Rab30 Rab32 Rab39 Rab3GAP1 Rab4 Rab40 Rab6 Rab7 Rab8
Rabex-5 RabGGTa RabGGTb RabX1 RabX6 Rac1 Rac2 Rack1 Rad1 Rad17 Rad23 rad50 Rad60 Rae1 RAF2 RagA-B RagC-D Rai1 Rala Ran Ranbp16 RanBP3 RanGAP ranshi Rap1
Rap2l RapGAP1 raptor Ras64B Ras85D raskol rasp RASSF8 rau raw rb Rb97D Rbbp5 Rbf2 Rbfox1 Rbm13 Rbp1 Rbpn-5 Rbsn-5 Rca1 Rcc1 Rcd-1 Rcd1 Rcd2 Rcd4
Rcd5 Rchy1 rdgA rdgB rdgBbeta Rdh1 rdog rdx Reck RecQ4 RecQ5 red ReepA ReepB Reepl1 ref(2)P Ref1 REG Reg-2 Regnase-1 regucalcin Rel Remo rempA Rep
Reps REPTOR retn RfC3 RfC38 RfC4 RFeSP Rfk Rfx rg Rga Rgk1 rgn Rh4 Rh5 rhea rho rho-7 Rho1 RhoBTB RhoGAP100F RhoGAP15B RhoGAP18B RhoGAP19D RhoGAP1A
RhoGAP54D RhoGAP68F RhoGAP71E RhoGAPp190 RhoGEF3 RhoGEF4 RhoL RhoU rib Ric RIC-3 ric8a Rich rictor Rif1 Rift rig Rilpl Rim2 rin ringer Rint1 RIOK1 RIOK2 Rip11
Ripalpha rl Rlb1 Rlip RluA-2 Rme-8 RN-tre RNASEK RNaseX25 RNaseZ Rnb Rnf11 Rnf146 RNF220 rnh1 rno Rnp4F RnpS1 RnrL RnrS ro robo1 robo2 Roc1a Roc2
rod Roe1 rogdi roh Rok rols Rop roq row Rox8 RPA1 Rpi rpk RpL10 RpL10Ab RpL11 RpL12 RpL13 RpL13A RpL14 RpL15 RpL17 RpL18 RpL18A RpL19
RpL21 RpL22 RpL23 RpL23A RpL24 RpL26 RpL27 RpL27A RpL28 RpL29 RpL3 RpL30 RpL31 RpL32 RpL34b RpL35 RpL35A RpL36 RpL36A RpL37-1 RpL37A RpL38 RpL39 RpL4 RpL40
RpL41 RpL5 RpL6 RpL7 RpL7-like RpL7A RpL8 RpL9 RpLP0 RpLP0-like RpLP1 RpLP2 Rpn1 Rpn10 Rpn11 Rpn12 Rpn2 Rpn3 Rpn5 Rpn6 Rpn7 Rpn8 Rpn9 Rpp14a Rpp20
Rpp21 Rpp25 Rpp30 rpr RpS10a RpS10b RpS11 RpS13 RpS14a RpS14b RpS15 RpS15Aa RpS15Ab RpS16 RpS17 RpS18 RpS19a RpS19b RpS2 RpS20 RpS21 RpS23 RpS24 RpS25 RpS26
RpS27 RpS27A RpS28a RpS28b RpS29 RpS3 RpS30 RpS3A RpS4 RpS5a RpS6 RpS7 RpS9 Rpt1 Rpt2 Rpt3 Rpt4 Rpt5 Rpt6 Rpt6R Rrp4 Rrp42 Rrp47 Rrp5 Rrp6
Rs1 Rsbp15 Rsph1 Rtca RtcB Rtel1 Rtf1 RtGEF Rtnl1 Rubicon rudhira rumi rump run rut rux RYBP RyR S S1P S2P S6kII S6KL SA1 SA2
sac Saf-B Saf6 SAK salm salr Sam-S SamDC Samuel Sans Sap-r Sap130 Sap30 Sap47 Sar1 Sara Sarm Sas-4 Sas-6 Sas10 sav sax Saysd1 sba Sbat
sbb Sbds Sbf sbm Sc2 SC35 scaf scaf6 SCaMC Scamp scaRNA:MeU5-C46 scaRNA:MeU5-G38 scat SCCRO3 Sce sced scf Scgalpha Scgbeta schlank Scm scny SCOT Scox ScpX
Scr scra scramb1 Scsalpha1 Scsalpha2 ScsbetaA ScsbetaG scu scyl sd Sdb Sdc Sdhaf3 SdhB SdhBL SdhC SdhD sdk sds22 sdt sea Sec10 Sec13 Sec20 Sec24AB
Sec24CD Sec31 Sec5 Sec61alpha Sec61beta Sec61gamma Sec63 Sec71 Sec8 Secp43 SecS sei Seipin sel SelG SelR Sem1 Sema1a Sema1b Sema2a Sema2b Sema5c senju sens-2 Septin1
Septin2 Septin4 Septin5 seq SERCA Serinc SerRS SerT sesB Sesn Set Set1 Set2 Set8 Setx sev SF2 Sf3a1 Sf3a2 Sf3b1 Sf3b2 Sf3b3 sff sfl Sfmbt
Sfp24F Sfp26Ad Sfxn1-3 Sfxn2 Sgf11 Sgf29 sgg sgl sgll Sgs3 Sgs7 Sgt Sgt1 Sh3beta SH3PX1 Shab shakB shams Shark Shawn Shc shg shi Shmt shn
shop shot shrb Shrm shtd shu shv sicily sick Sid side-II side-VII sif sigmar Sik3 Sil1 sima simj Sin1 Sin3A sina sinu sip1 sip3 Sirt1
Sirt2 Sirt4 Sirt6 Sirt7 Sirup sisA siz skd Ski6 Skp2 SkpB sktl sky sl Slbp Slc25A46a SLC5A11 Sld5 sle slgA Slh sli slim Slimp Slip1
SLIRP1 SLIRP2 sll Slmap slmb slmo slo sloth1 sloth2 slow slp1 slp2 slpr Slu7 sm smash SmB SMC1 SMC2 SMC3 SMC6 SmD1 SmD2 SmD3 SmE
SmF smg Smg5 Smg6 Smn smo Smox smp-30 Sms Smu1 Smyd3 Smyd4-1 Smyd4-4 Smyd5 snama Snapin SNCF sncRNA:204 sncRNA:641 sncRNA:649 sncRNA:CR43603 snf SNF4Agamma Snm1 Snoo
snoRNA:185 snoRNA:229 snoRNA:291 snoRNA:2R:9445205 snoRNA:2R:9445410 snoRNA:CG31191-a snoRNA:CG43051-a snoRNA:Dek-a snoRNA:gcl-a snoRNA:hts-a snoRNA:Irbp-a snoRNA:M snoRNA:Me18S-A425 snoRNA:Me18S-A469 snoRNA:Me18S-C1096 snoRNA:Me18S-C1366 snoRNA:Me18S-C1831 snoRNA:Me18S-C419 snoRNA:Me18S-G1952 snoRNA:Me28S-A1322 snoRNA:Me28S-A2113 snoRNA:Me28S-A774a snoRNA:Me28S-A774b snoRNA:Me28S-A982a snoRNA:Me28S-C2645a
snoRNA:Me28S-C2645b snoRNA:Me28S-C2645c snoRNA:Me28S-C3227a snoRNA:Me28S-C3227b snoRNA:Me28S-G2173 snoRNA:Me28S-G3081a snoRNA:Me28S-G3253 snoRNA:Me28S-G3255a snoRNA:Me28S-G980 snoRNA:Me28S-U1848 snoRNA:Me28S-U2134a snoRNA:Me28S-U2134b snoRNA:Me28S-U3344a snoRNA:MeU6-A47 snoRNA:Or-aca2 snoRNA:Or-aca4 snoRNA:Or-aca5 snoRNA:Or-CD11a snoRNA:Or-CD11b snoRNA:Or-CD11c snoRNA:Psi18S-1086 snoRNA:Psi18S-1275 snoRNA:Psi18S-1295 snoRNA:Psi18S-1347a snoRNA:Psi18S-1347b
snoRNA:Psi18S-176 snoRNA:Psi18S-525a snoRNA:Psi18S-525b snoRNA:Psi18S-525c snoRNA:Psi18S-640a snoRNA:Psi18S-920 snoRNA:Psi18S-996 snoRNA:Psi28S-1153 snoRNA:Psi28S-1180 snoRNA:Psi28S-1232 snoRNA:Psi28S-2444 snoRNA:Psi28S-2626 snoRNA:Psi28S-2648 snoRNA:Psi28S-2949 snoRNA:Psi28S-3342 snoRNA:SC35-b snoRNA:U49:66Da snoRNA:U49:66Db Snp snRNA:LU snRNA:U11 snRNA:U1:21D snRNA:U1:95Ca snRNA:U2:34ABa snRNA:U2:34ABb
snRNA:U2:34ABc snRNA:U2:38ABb snRNA:U4:38AB snRNA:U4:39B snRNA:U5:34A snRNA:U5:35D snRNA:U5:38ABa snRNA:U5:63BC snRNP-U1-70K snRNP-U1-C SNRPG Snup Snx1 Snx16 Snx17 Snx21 Snx27 Snx3 Snx6 so Sobp Socs16D Socs36E Sod1 Sod2
Sodh2 sog sol solo Son sordd1 Sos Sou sowah Sox102F Sox14 Sox15 Sox21b SoxN Sp1 sp3 spag Spag1 SPARC spartin spas Spase12 Spase25 Spc105R Spc25
spd-2 spdi SpdS Spec2 spel1 spen spg Spg7 spi spidey spin Spindly spir spirit Sply spn-A spn-D spn-E spn-F Spn27A Spn28Db Spn42Da Spn42Db Spn42Dc Spn42De
Spn55B Spn88Ea Spn88Eb SPoCk Spp SppL Spps Spred spri Sps1 Sps2 Spt Spt-I Spt20 Spt3 spt4 Spt5 Spt6 Spt7 Sptz spz spz6 sqd sqh Sqor
squ sr sra Sras Src64B Srg3 srl srp Srp14 Srp19 Srp54k Srp68 Srp72 SrpRalpha Srrm1 Srrm234 Srx Sry-alpha Sry-beta Sry-delta ss Ssadh Ssb-c31a Sse ssh
Ssl1 ssp ssp2 ssp3 SsRbeta Ssrp sstn Ssu72 sta Stam stas stau stc stck ste24a step stet stg sti stil Stim Sting Stip1 stl stmA
Stoml2 strat Strica Strump Stt3B STUB1 stumps sturkopf stv stwl sty Su(dx) su(f) Su(H) su(r) Su(Tpl) Su(var)2-10 Su(var)2-HP2 Su(var)205 su(w[a]) Su(z)12 Su(z)2 sub subdued sug
Sugb Sulf1 sun sunn superdeath Sur-8 Surf1 Surf4 SuUR Suv3 Svil Svip svp svr sw swa SWIP Swip-1 swm Sws1 Swt1 Sxl Syb Sym Syn2
Syngr Synj Syp Sys1 Syt14 Syx13 Syx16 Syx17 Syx18 Syx4 Syx5 Syx6 Syx7 t-cup T48 Tab2 tacc Taf1 Taf10 Taf10b Taf11 Taf12 Taf13 TAF1B TAF1C-like
Taf2 Taf3 Taf4 Taf5 Taf6 Taf7 Taf8 Taf9 tai Tailor Tak1 tal-1A tal-2A tal-3A tal-AA Taldo Tango11 Tango2 Tango5 Tango6 Tango9 tank tant Tao Tap42
tapas Tapdelta tara Targ3 Task7 Tasp1 tau Tbc1d15-17 TBC1D16 Tbc1d22 TBC1D5 TBC1d7 Tbc1d8-9 Tbca Tbcb Tbcc Tbcd Tbce Tbh Tbp TBPH Tcs1 Tcs3 Tcs4 Tcs5
Tcs6 Tctp Tdg Tdrd3 tea tef tefu Teh1 tei tej Tektin-C temp Ten-a Ten-m Tep2 Tep3 Tep4 Tes Tet tex tey TFAM Tfb1 TfIIA-L TfIIA-S
TfIIB TfIIEalpha TfIIFalpha TfIIS Tg Tgi tgo Tgs1 TH1 THADA tHMG1 tho2 thoc5 thoc6 Thor thr Tig Tim10 Tim17b Tim17b1 Tim23 Tim8 Tim9b timeout tin
tinc tio Tip60 Tis11 tko tkv Tlk Tm1 TM9SF2 TM9SF3 TM9SF4 Tmem18 Tmem214 Tmep Tmf Tmhs tmod Tmtc3 Tmtc4 Tmx3 tna Tnks Tnpo Tnpo-SR Tob
toc tok Toll-7 Tollo Tom Tom20 Tom40 Tom7 Tom70 Tomosyn Top1 Top2 Top3alpha Top3beta Topors TORIP tos TotC tou toy TP53INP Tpc1 Tpi TpnC73F TppII
Tpr2 Tpst Tpt tra Traf4 tral TRAM Trap1 Trax trbd trbl trc Trc8 Treh trem Tret1-1 Trf Trf2 Trf4-1 trh trio Trissin Trl Trm1 Trm7-32
Trmt112 Trmt6 tRNA:Ala-AGC-2-1 tRNA:Ala-AGC-2-8 tRNA:Ala-CGC-1-2 tRNA:Ala-CGC-1-3 tRNA:Ala-TGC-1-1 tRNA:Ala-TGC-2-1 tRNA:Arg-ACG-1-3 tRNA:Arg-CCT-1-2 tRNA:Arg-CCT-1-3 tRNA:Arg-TCG-2-1 tRNA:Arg-TCG-2-2 tRNA:Asn-GTT-1-1 tRNA:Asn-GTT-1-2 tRNA:Asn-GTT-1-3 tRNA:Asn-GTT-1-4 tRNA:Asn-GTT-1-6 tRNA:Asn-GTT-1-7 tRNA:Asn-GTT-1-8 tRNA:Asp-GTC-1-7 tRNA:Cys-GCA-3-1 tRNA:Gln-TTG-1-2 tRNA:Gln-TTG-1-3 tRNA:Glu-CTC-2-3
tRNA:Glu-TTC-1-5 tRNA:Gly-GCC-1-1 tRNA:Gly-GCC-1-12 tRNA:Gly-GCC-1-13 tRNA:Gly-TCC-1-2 tRNA:Gly-TCC-2-2 tRNA:His-GTG-1-4 tRNA:His-GTG-2-1Psi tRNA:Ile-AAT-2-1Psi tRNA:Ile-TAT-1-1 tRNA:Ile-TAT-1-2 tRNA:iMet-CAT-1-1 tRNA:iMet-CAT-1-2 tRNA:iMet-CAT-1-3 tRNA:iMet-CAT-1-4 tRNA:iMet-CAT-1-5 tRNA:Leu-CAA-2-3 tRNA:Leu-CAG-1-1 tRNA:Leu-CAG-1-5 tRNA:Leu-TAA-1-1 tRNA:Leu-TAG-1-1 tRNA:Leu-TAG-1-2 tRNA:Lys-CTT-1-1 tRNA:Lys-CTT-1-11 tRNA:Lys-CTT-1-2
tRNA:Lys-CTT-1-3 tRNA:Lys-CTT-1-4 tRNA:Lys-CTT-2-1Psi tRNA:Lys-TTT-2-1 tRNA:Met-CAT-1-2 tRNA:Phe-GAA-1-3 tRNA:Phe-GAA-1-4 tRNA:Phe-GAA-1-5 tRNA:Pro-AGG-1-6 tRNA:Pro-AGG-1-7 tRNA:Pro-CGG-2-3 tRNA:Ser-CGA-1-1 tRNA:Ser-CGA-1-2 tRNA:Ser-CGA-1-4 tRNA:Ser-GCT-1-1 tRNA:Ser-GCT-2-4 tRNA:Ser-GCT-2-5 tRNA:Ser-TGA-1-1 tRNA:Ser-TGA-2-1 tRNA:Thr-AGT-1-2 tRNA:Thr-AGT-1-4 tRNA:Thr-AGT-1-5 tRNA:Thr-AGT-2-1 tRNA:Trp-CCA-2-2 tRNA:Trp-CCA-2-3
tRNA:Trp-CCA-2-4 tRNA:Trp-CCA-2-6 tRNA:Tyr-GTA-1-4 tRNA:Tyr-GTA-1-5 tRNA:Tyr-GTA-1-6 tRNA:Tyr-GTA-1-7 tRNA:Tyr-GTA-1-8 tRNA:Val-AAC-2-1 tRNA:Val-AAC-2-2 trol Trp1 Trpgamma Trpm TrpRS TrpRS-m Trs20 Trs23 Trs31 Trs33 trsn trus trx Trxr1 TrxT Try29F
Ts Tsc1 Tsen15 Tsen2 Tsen34 Tsen54 Tsf3 tsh Tsp Tsp26A Tsp39D Tsp3A Tsp42Ed Tsp42Ee Tsp42Ef Tsp86D Tsp96F Tspo tsr Tsr1 tsu Ttc1 Ttc19 Ttc7 Ttd14
Tti1 ttk TTLL15 TTLL4A TTLL5 ttm50 ttv tty tud Tudor-SN tum tun Tusp tutl twe tweek twf twi twin twit twr tws twy twz tx
Txl tyf tyn TyrRS TyrRS-m tzn U2A U2af38 U2af50 U3-55K U4-U6-60K Uba1 Uba3 Uba4 Uba5 Ubc2 Ubc4 Ubc6 Ubc7 UbcE2H UbcE2M Ube3a Ube4A Ube4B Ubi-p5E
Ubi-p63E Ublcp1 Ubqn Ubr1 Ubr3 Uch Uch-L5 Uck Ucp4A udd Ude udt Uev1A uex Ufc1 Ufd1 Ufd4 Ufl1 Ufsp1 Ugalt UGP Ugt302C1 Ugt316A1 Ugt35A1 Ugt35C1
Ugt35D1 Ugt36D1 Ugt37D1 Ugt49B1 Uhg1 Uhg3 Uhg4 Uhg5 Uhg8 UK114 Ulp1 unc unc-104 Unc-115a unc-119 unc-4 unc-5 Unc-76 und Unr upd1 upd2 Upf1 Upf2 Uqcc1
UQCR-14 UQCR-6.4 UQCR-C1 UQCR-C2 UQCR-Q uri Urm1 Urod Uros1 Use1 ush usp Usp1 Usp10 Usp12-46 Usp14 Usp15-31 Usp2 Usp30 Usp32 Usp39 Usp47 Usp7 Utx Uvrag
Uxs Uxt uzip ValRS Vamp7 Vang vap Vap33 vas velo Veneno ver vers vg Vha100-2 Vha13 Vha14-1 Vha16-1 Vha16-5 Vha26 Vha36-1 Vha55 Vha68-1 Vha68-2 VhaAC39-1
VhaAC39-2 VhaAC45 VhaM9.7-a VhaM9.7-b VhaM9.7-c VhaPPA1-1 VhaSFD Vhl viaf vig vig2 vih vimar Vinc vir vir-1 vis vkg vlc vls Vm32E Vml vn Vps13 Vps13B
Vps13D Vps15 Vps16A Vps2 Vps20 Vps24 Vps26 Vps28 Vps33B Vps35 Vps36 Vps37B Vps4 Vps45 Vps52 Vps60 Vps8 vret vri Vrp1 vsg Vsp37A Vsx1 Vsx2 Vta1
vtd Vti1a vvl wac wake wal wap wapl WASp waw wb Wbp2 wcd wcy wdb wdn Wdr24 Wdr37 Wdr59 Wdr62 WDR79 Wdr81 Wdr82 Wdr92 wech
Wee1 wek wfs1 wg wge wgn wit wkd wls wmd wnd Wnk Wnt5 woc wol wrm1 wrm2 WRNexo Wsck wts wuho wun wun2 wupA wus
Wwox X11L Xe7 xit XNP Xpc Xpd Xrcc2 Xrp1 yata yellow-f2 yellow-g yem Yip1d1 yki Ykt6 YL-1 YME1L Yod1 yps yrt Ythdc1 ytr yuri Zaf1
ZAP3 Zasp66 Zcchc7 zda zen zetaCOP zf30C zfh1 zfh2 Zif Zip102B Zip48C Zip99C ZIPIC Zir Ziz zld Zmynd8 Zn72D ZnT41F ZnT63C ZnT77C ZnT86D zpg zuc
Zw Zw10 Zwilch Zyx
